Organism: Homo sapiens
Source: ENCORI (starBase), predicted sites supported by Argonaute CLIP-seq

Targets (1310):
AAGAB, ABCA5, ABCC2, ABHD10, ABHD2, ABI2, ABI3BP, ABL2, AC008695.1, AC009690.1, AC010422.6, AC012213.5, AC068896.1, AC073508.2, ACBD3, ACER2, ACOT7, ACP1, ACTB, ACTG1, ACTL6A, ACTR10, ACTR2, ACVR1B, ADAM9,
ADAMTS1, ADCY9, ADGRF5, ADGRG6, ADIPOR1, ADIPOR2, ADNP, ADRA2A, ADSS2, AEN, AFAP1, AFF3, AFF4, AGFG1, AGO1, AGPAT5, AGR2, AIF1L, AKAP10, AKAP11, AKAP12, AKAP13, AKAP5, AL031708.1, AL135905.2,
AL139011.2, ALCAM, ALDH3A2, ALDH9A1, AMD1, AMMECR1L, ANGEL2, ANGPT2, ANKH, APOL2, APOOL, APP, AQP4, ARCN1, ARHGAP26, ARHGEF12, ARHGEF18, ARID1A, ARID2, ARL4A, ARL4C, ARMC8, ARMCX5, ARPC4, ARPP19,
AS3MT, ASAP2, ASPH, ATAD1, ATAD2, ATCAY, ATG12, ATG2B, ATL3, ATMIN, ATP11B, ATP11C, ATP13A3, ATP2B2, ATP6V0A2, ATP6V1A, ATP6V1D, ATP8B1, ATP8B2, ATPAF1, ATXN3, ATXN7L3, AUTS2, B3GALNT2, BABAM2,
BACE2, BAG5, BAMBI, BCAT1, BCL10, BCL2, BCL2L1, BCL6, BCL7A, BCL9, BCLAF1, BDNF, BICD1, BICD2, BLOC1S2, BLOC1S5-TXNDC5, BMAL2, BNIP3L, BOD1L1, BORCS7-ASMT, BPNT2, BRAF, BRI3, BRI3BP, BRK1,
BRWD1, BTBD1, BTG2, BTG3, BTRC, BUB3, BUD23, BYSL, C11orf24, C19orf47, C1orf52, C2orf68, C2orf69, C3orf70, C8orf58, C9orf40, CAB39, CADM2, CALM1, CALM3, CAMKK2, CANT1, CAPRIN1, CASP2, CASP8,
CAV1, CBR4, CBX5, CCDC112, CCDC14, CCDC25, CCDC47, CCDC50, CCDC71L, CCDC88A, CCDC90B, CCDC93, CCL22, CCN2, CCND2, CCNJ, CCNL2, CCNT1, CCNT2, CCP110, CCPG1, CCT6A, CD164, CD274, CD2AP,
CD44, CD59, CD93, CD99L2, CDC42SE2, CDC73, CDCA8, CDH5, CDK12, CDK2AP1, CDK5R1, CDK6, CDKN1A, CDV3, CEBPG, CELF2, CELF6, CENPB, CEP57, CERS6, CFL2, CGGBP1, CHAF1A, CHCHD7, CHMP4B,
CHST3, CHSY1, CILK1, CKS2, CLCC1, CLDN1, CLDN12, CLN8, CLNS1A, CLTC, CMAS, CMBL, CMPK1, CMTM6, CNDP2, CNOT11, CNOT6, CNOT6L, CNOT7, CNTNAP4, COL1A1, COL1A2, COL9A3, COMMD8, CORO1C,
COX15, COX18, COX20, CPEB2, CPEB4, CPOX, CPS1, CPSF7, CRAMP1, CRCP, CREB3L2, CREBRF, CREBZF, CREG2, CRKL, CRTAP, CS, CSNK1A1, CSNK2A1, CSRNP2, CSTF3, CTDSP2, CTDSPL, CTNNA1, CUL1,
CUL4A, CUX1, CWF19L1, CXADR, CYB5B, CYBB, CYBRD1, CYP27B1, DBN1, DBR1, DBT, DCAF16, DCAF17, DCAF7, DCAF8, DCN, DCP1A, DCP2, DCUN1D1, DDA1, DDX18, DDX3X, DEGS1, DENND3, DENND5A,
DENND5B, DEPDC1, DERL1, DESI2, DHFR, DHX15, DICER1, DIP2B, DIS3, DKC1, DNAJB1, DNAJB9, DNAJC24, DNTTIP2, DPH1, DPYSL3, DR1, DROSHA, DTX3L, DUSP3, DUSP4, DVL3, DYNC1I1, DYNC1LI2, DYRK1A,
E2F2, E2F4, E2F7, EAF1, ECHDC1, EDA, EDEM1, EDRF1, EEA1, EEF1AKMT2, EFCAB14, EFR3A, EIF1AD, EIF1AX, EIF2AK2, EIF2S3, EIF3J, EIF4EBP2, EIF4G2, ELAVL2, ELAVL3, ENAH, ENC1, EPS15, ERBB4,
ERP29, ESR1, ESYT2, ETS1, ETS2, EVI5, EXOC1, EXOC5, EXT1, EXTL2, F11R, F3, FAABTP, FAM110B, FAM111A, FAM114A1, FAM168B, FAM171A1, FAM204A, FAM91A1, FAR1, FAXC, FBXL19, FBXL3, FBXO11,
FBXO28, FBXO45, FBXW11, FBXW2, FCF1, FCHO2, FDFT1, FEM1C, FEZ2, FGF2, FHIP2A, FHL2, FKBP1A, FLI1, FMNL3, FMR1, FNBP1, FNDC3A, FNDC3B, FOXM1, FSTL3, FTO, FXR1, G3BP1, GABPA,
GALC, GARRE1, GATAD2B, GCC2, GCN1, GCOM1, GGCT, GIMAP8, GJC1, GK5, GLO1, GLS, GMFB, GMNN, GNAI3, GNAS, GNB1, GNB4, GNPNAT1, GNS, GOLGA4, GOLGB1, GOLM1, GOLM2, GOLPH3L,
GOLT1B, GPATCH2L, GPHRB, GPI, GPM6B, GPN3, GPR137B, GPRIN3, GPX1, GPX3, GRB10, GREB1, GRPEL2, GRWD1, GSPT1, GTF3C4, GUCY1A2, GXYLT1, GYG1, GYS1, H2AZ2, HACE1, HDDC3, HES2, HGD,
HIC2, HIF1AN, HIGD2A, HIPK1, HLTF, HNF4A, HNRNPA2B1, HNRNPA3, HNRNPC, HNRNPF, HNRNPH1, HNRNPH2, HNRNPM, HOXA9, HOXD1, HOXD13, HP1BP3, HS2ST1, HS3ST3B1, HSD17B12, HSP90AB1, HSPA2, HUWE1, HYAL1, HYOU1,
IARS1, IBA57, ICE1, ICMT, IFNAR2, IGF1R, IGF2BP1, IGF2R, IGFBP3, IGFBP5, IL20, IL27RA, IL6R, IL6ST, INSR, IPO9, IQSEC1, IREB2, IRF2BP1, IRF4, IRGQ, IST1, ITGAV, ITGB1, ITGB8,
ITPRIP, JAG1, JAK2, JMJD1C, JPT2, JUN, KAT2A, KBTBD11, KBTBD2, KBTBD6, KCNA1, KCNAB1, KCNJ2, KCTD10, KCTD12, KDM1B, KDM2A, KDM3A, KDM4A, KDM4B, KDM5B, KHDC4, KHDRBS1, KIAA1191, KIF1A,
KIF1B, KIF2A, KIF3B, KIF5B, KIF5C, KIFBP, KITLG, KLF10, KLF5, KLF9, KLHDC8B, KLHL24, KLHL25, KMT2A, KMT2C, KMT5B, KPNA3, KPNA6, KRABD5, KRAS, KRR1, KRT80, KXD1, LAMC1, LAMP2,
LANCL1, LARP1, LARP6, LBH, LCOR, LEMD2, LEPROTL1, LGALSL, LIMA1, LIN7C, LITAF, LMAN1, LMBR1, LMO7, LNPEP, LPGAT1, LPL, LRBA, LRIG1, LRIG2, LRP6, LRRC45, LRRC47, LRRC57, LRRC8B,
LSM12, LTBP1, LTBP3, LTBR, LUZP1, LYRM7, M6PR, MACF1, MAGT1, MALL, MAN2A1, MAP1B, MAP2, MAP3K1, MAP4, MAP4K4, MAPK1IP1L, MAPK9, MAPRE2, MARCKS, MARK2, MAT2B, MATR3, MAZ, MBNL1,
MBNL2, MBOAT2, MBTD1, MCL1, MCMBP, MDM2, MDM4, MEGF10, MET, METTL1, METTL2B, MFAP3L, MGAT4A, MICU3, MIDEAS, MIEF1, MIGA1, MIMS1, MINDY2, MINK1, MKRN1, MLEC, MLLT11, MMRN1, MMS22L,
MOB1A, MOB4, MOSPD2, MPC1, MPHOSPH9, MPP7, MPZL1, MREG, MRPL17, MRPL19, MRPL44, MRPS16, MRTFB, MRTO4, MSANTD4, MSMO1, MTAP, MTMR9, MTPN, MTR, MTUS1, MTX3, MXRA7, MYC, MYCT1,
MYH9, MYO1E, N4BP1, NAB1, NADK2, NAPB, NAV1, NBEA, NBN, NCBP2, NCOA3, NCOA7, NCOR1, NDFIP1, NDRG1, NEBL, NEDD4, NEGR1, NEK7, NEMP1, NEO1, NEXMIF, NFAT5, NFATC2IP, NFE2L1,
NFIB, NFU1, NFYB, NHLRC2, NHLRC3, NIN, NIPSNAP2, NKX3-1, NMD3, NOTCH2, NPAS2, NPNT, NR1D2, NR2C2, NR4A2, NR5A2, NRAS, NRIP1, NRP1, NRP2, NSD2, NT5DC1, NTRK2, NUBPL, NUDCD3,
NUDT11, NUDT19, NUDT21, NUFIP2, NUP155, NUP50, NUS1, OCRL, OGA, OGT, ONECUT2, OPN3, ORC1, OS9, OSBP, OSBPL11, OSBPL8, OTUD3, OTUD4, OVCA2, PAFAH1B1, PAICS, PAIP2, PAK2, PALS1,
PAM, PAPSS2, PAQR5, PARG, PARVA, PAWR, PBRM1, PCBD2, PCDHGA1, PCDHGA10, PCDHGA11, PCDHGA12, PCDHGA2, PCDHGA3, PCDHGA4, PCDHGA5, PCDHGA6, PCDHGA7, PCDHGA8, PCDHGA9, PCDHGB1, PCDHGB2, PCDHGB3, PCDHGB4, PCDHGB5,
PCDHGB6, PCDHGB7, PCDHGC3, PCDHGC4, PCDHGC5, PCLAF, PCMTD1, PCNA, PDCD4, PDE4D, PDHX, PDK4, PDLIM5, PDPK1, PDS5A, PDZD2, PEA15, PEAK1, PEX5L, PFKFB3, PFKL, PGAP3, PGM2L1, PHACTR2, PHF5A,
PHKB, PHLDA3, PHLPP1, PHLPP2, PHTF2, PI4K2B, PIK3C2A, PIK3CD, PIP4K2A, PIP4K2B, PKNOX1, PLA2G12A, PLAGL1, PLEKHA1, PLEKHA3, PLEKHG1, PLK2, PLK4, PLSCR1, PLXNA1, PLXNA2, PLXNB2, PMAIP1, PMEPA1, PNP,
PNRC1, POGK, POGLUT3, POLR1F, POLR2D, POLR2M, POLR3A, POMK, POT1, PPAT, PPM1A, PPM1B, PPM1L, PPME1, PPP1CB, PPP1CC, PPP1R12B, PPP1R15B, PPP1R16B, PPP2CB, PPP2R1B, PPP3R1, PPP4C, PPP4R3A, PPP6C,
PPTC7, PRDM10, PRDX6, PRKAA1, PRKCE, PRKDC, PRLR, PRPF38B, PRRG1, PRUNE1, PRXL2C, PSD3, PSIP1, PSMD10, PSMD12, PSME1, PSME4, PTAR1, PTBP1, PTBP3, PTEN, PTGES3, PTGR3, PTGS2, PTN,
PTP4A1, PTPA, PTPN11, PTPN4, PTPN5, PTPRE, PTPRJ, PUM2, PURB, PVR, PXYLP1, PYCR2, QKI, QSER1, QSOX2, R3HDM2, RAB18, RAB33B, RAB3B, RAB3GAP2, RAB40B, RAB5A, RAB5IF, RABEP1, RABGAP1L,
RAD21, RAD23B, RAI14, RALA, RALGAPB, RANBP6, RAP1B, RAP2B, RAP2C, RAPGEF2, RAPGEF6, RAPH1, RASSF5, RBBP4, RBFOX2, RBM14, RBM39, RBSN, RC3H1, RC3H2, RCN1, RDH14, RDX, RECQL, REEP5,
REL, REXO1, RFK, RFX7, RGMB, RIC8A, RICTOR, RIMKLB, RIOK3, RIT1, RLIM, RNASEL, RND3, RNF125, RNF14, RNF141, RNF144A, RNF144B, RNF146, RNF38, RNF44, RNMT, RO60, ROBO1, ROCK2,
RPE, RPL15, RPL27A, RPL37, RPL7L1, RPRD1A, RPS6KA2, RPS6KA3, RPS6KB1, RRM2B, RRP15, RRP1B, RSF1, RTL10, RTL6, RTN3, RUFY2, RUNX1, RYR2, S100PBP, S1PR2, SACM1L, SAMD4B, SAR1A, SAR1B,
SCAF11, SCARB2, SCD, SCD5, SDE2, SDHD, SEC23A, SEC24A, SEC61A1, SEL1L, SELENOI, SEMA3D, SEPTIN11, SEPTIN9, SERBP1, SERINC3, SERPINB8, SERPINB9, SERTAD2, SEZ6L, SFXN3, SGCG, SGMS2, SGPL1, SH2B3,
SH2D1B, SH3BP2, SH3BP4, SH3PXD2A, SH3PXD2B, SHC1, SHE, SHOC2, SIK1, SIK2, SIKE1, SINHCAF, SIPA1L3, SIRPA, SKA2, SKIL, SKP2, SLAIN1, SLAIN2, SLC12A2, SLC15A4, SLC17A5, SLC23A2, SLC25A32, SLC25A44,
SLC26A2, SLC2A3, SLC30A1, SLC30A4, SLC30A5, SLC30A6, SLC30A7, SLC31A1, SLC35E1, SLC35F2, SLC35F5, SLC35F6, SLC38A1, SLC38A2, SLC39A10, SLC39A14, SLC40A1, SLC45A3, SLC6A6, SLC71A2, SLC7A1, SLC7A2, SLC9A6, SLFN5, SLTM,
SMAD1, SMAD3, SMAD4, SMAD7, SMAP1, SMARCC1, SMARCE1, SMC1A, SMC2, SMG1, SMIM15, SNAPC5, SNCA, SNRNP48, SNRPD2, SNTB1, SNTB2, SNX16, SNX30, SOCS4, SOCS5, SOD2, SORBS2, SOWAHC, SOX10,
SOX12, SOX2, SOX4, SP1, SP3, SPARC, SPATA2, SPATS2, SPDL1, SPIN1, SPN, SPOCK1, SPOCK2, SPRED2, SPTBN1, SPTLC2, SQLE, SRGN, SRP72, SRPK1, SRSF1, SRSF10, SRSF2, SRSF3, SSR1,
SSX2IP, ST6GALNAC3, ST7, STAG2, STARD4, STAU1, STC2, STK35, STK38, STK38L, STK4, STK40, STOM, STX16, STX17, STX6, SUMF2, SURF4, SUZ12, SV2A, SWAP70, SWSAP1, SYNGR1, SYNJ2BP, SYPL1,
SYT11, SYT4, TACC1, TAF15, TAF4B, TAF8, TAGAP, TANC1, TAOK1, TATDN2, TBC1D16, TBC1D20, TBC1D22B, TBCB, TBCC, TCP11L1, TFG, TFPI, TFRC, TGFBR1, TGIF2, TGOLN2, THAP12, THBS1, THOC7,
TIAL1, TICAM2, TIMM13, TIMP2, TIPE1, TIPRL, TJAP1, TLR4, TM9SF3, TMBIM6, TMCC1, TMED10, TMED5, TMED7-TICAM2, TMEM106B, TMEM123, TMEM130, TMEM131L, TMEM144, TMEM14B, TMEM161B, TMEM167A, TMEM184C, TMEM245, TMEM248,
TMEM263, TMEM33, TMEM41B, TMEM64, TMEM65, TMF1, TMTC3, TMX2, TMX3, TNFAIP8, TNFRSF10B, TNFRSF10D, TNFSF9, TNKS, TNRC6A, TOB1, TOB2, TOLLIP, TOMM20, TOMM70, TOPORS, TOR1AIP1, TP53, TP53I11, TPD52,
TPM1, TPRG1L, TRA2B, TRAF4, TRAK2, TRAM1, TRAPPC10, TRAPPC3, TRIAP1, TRIB1, TRIM22, TRIM32, TRIM33, TRIM59, TRPS1, TSC22D3, TSEN15, TSLIG2, TSN, TSNAX, TSPYL1, TSR1, TTL, TTN, TUBB2B,
TULP4, TUSC2, TXLNA, TXNDC5, TXNIP, UBA52, UBA6, UBE2B, UBE2G1, UBE2H, UBE2K, UBE2N, UBE2Q1, UBE2V2, UBE2W, UBN1, UBR4, UHMK1, UNG, UQCRB, URB1, USP31, UTP11, UTP20, UVRAG,
VAMP1, VANGL1, VAPA, VCL, VCPKMT, VDAC1, VGLL3, VGLL4, VHL, VMA21, VOPP1, VPS13C, VPS26A, VPS26C, VPS37A, VPS41, VPS4A, WAC, WARS2, WASHC4, WDR1, WDR11, WDR37, WDR41, WDR44,
WDR76, WDR77, WDR82, WNK1, WSB1, WSB2, WWP1, XBP1, XIAP, XPNPEP3, XPO1, XPO6, YAF2, YIPF3, YIPF6, YKT6, YME1L1, YOD1, YPEL2, YTHDF3, YWHAB, YWHAE, YWHAG, YY1, ZBTB33,
ZBTB34, ZBTB39, ZBTB41, ZBTB44, ZBTB6, ZC3H4, ZC3H7A, ZC3HAV1, ZCCHC14, ZDBF2, ZDHHC9, ZFX, ZHX1, ZHX3, ZKSCAN1, ZNF10, ZNF107, ZNF124, ZNF136, ZNF140, ZNF146, ZNF200, ZNF207, ZNF217, ZNF236,
ZNF24, ZNF253, ZNF264, ZNF267, ZNF281, ZNF318, ZNF345, ZNF346, ZNF468, ZNF490, ZNF516, ZNF518B, ZNF587, ZNF607, ZNF618, ZNF644, ZNF652, ZNF664, ZNF678, ZNF680, ZNF704, ZNF708, ZNF711, ZNF714, ZNF724,
ZNF730, ZNF770, ZNF805, ZNF91, ZNFX1, ZNRF3, ZRANB1, ZSCAN9, ZSWIM1, ZSWIM4

microRNA: hsa-miR-513c-5p
